Gene group: Exosome complex (EXOSC)
Species: Homo sapiens
Database: HGNC gene groups
Description: The exosome complex (or PM/Scl complex, often just called the exosome) is a multi-protein complex capable of degrading various types of RNA (ribonucleic acid) molecules. Exosome complexes are found in both eukaryotic cells and archaea, while in bacteria a simpler complex called the degradosome carries out similar functions.  The core of the exosome contains a six-membered ring structure to which other proteins are attached. In eukaryotic cells, the exosome complex is present in the cytoplasm, nucleus and especially the nucleolus, although different proteins interact with the exosome complex in these compartments regulating the RNA degradation activity of the complex to substrates specific to these cell compartments. Substrates of the exosome include messenger RNA, ribosomal RNA, and many species of small RNAs. The exosome has an exoribonucleolytic function, meaning it degrades RNA starting at one end (the 3′ end in this case), and in eukaryotes also an endoribonucleolytic function, meaning it cleaves RNA at sites within the molecule.  Several proteins in the exosome are the target of autoantibodies in patients with specific autoimmune diseases (especially the PM/Scl overlap syndrome ) and some antimetabolitic chemotherapies for cancer function by blocking the activity of the exosome. In addition, mutations in exosome component 3 cause pontocerebellar hypoplasia and spinal motor neuron disease.
Identifier: HGNC group 817

Members (12):
- DIS3 (DIS3 exosome endoribonuclease and 3'-5' exoribonuclease)
- EXOSC2 (exosome component 2)
- EXOSC4 (exosome component 4)
- EXOSC1 (exosome component 1)
- EXOSC8 (exosome component 8)
- EXOSC9 (exosome component 9)
- EXOSC5 (exosome component 5)
- EXOSC6 (exosome component 6)
- EXOSC7 (exosome component 7)
- EXOSC3 (exosome component 3)
- EXOSC10 (exosome component 10)
- DIS3L (DIS3 like exosome 3'-5' exoribonuclease)
